GO term: iron import into the mitochondrion
Species: Sus scrofa
Database: Gene Ontology annotations
Description: The process in which iron is transported from the cytosol into the mitochondrial matrix.
Identifier: GO:0048250
Synonyms: mitochondrial iron cation transmembrane transport; mitochondrial iron transport
Parent terms: is a iron ion transmembrane transport
Aspect: biological process
Evidence codes: IBA biological aspect of ancestor; IEA electronic annotation

Genes annotated directly (3):
- SLC25A37 (solute carrier family 25 member 37): involved in, IBA; IEA
- A0A8W4FMP0: involved in, IBA; IEA
- SLC25A28 (solute carrier family 25 member 28): involved in, IBA
